# regulation of adaptive immune response

Organism: Bos taurus
Source: Gene Ontology annotations
Aspect: biological process
Evidence codes: IEA electronic annotation; ISS sequence or structural similarity

Any process that modulates the frequency, rate, or extent of an adaptive immune response.

Genes annotated directly (4):
- IL4I1 (interleukin 4 induced 1): involved in, IEA
- IRF7 (interferon regulatory factor 7): involved in, IEA
- RIPK3 (receptor interacting serine/threonine kinase 3): involved in, IEA
- ADCY7 (adenylate cyclase 7): involved in, ISS

Further genes annotated to more specific terms (110):
- A0A3Q1NAG4
- AGER (advanced glycosylation end-product specific receptor)
- AKIRIN2 (akirin 2)
- ALOX15 (arachidonate 15-lipoxygenase)
- ANXA1 (annexin A1)
- ASCL2 (achaete-scute family bHLH transcription factor 2)
- AZGP1 (alpha-2-glycoprotein 1, zinc-binding)
- BCL6 (BCL6 transcription repressor)
- BoLA (major histocompatibility complex, class I, A)
- BOLA-DRA (major histocompatibility complex, class II, DR alpha)
- BRD2 (bromodomain containing 2)
- C4BPA (complement component 4 binding protein alpha)
- CARD9 (caspase recruitment domain family member 9)
- CD1A (CD1a molecule)
- CD1B5 (T-cell surface glycoprotein CD1b-1-like)
- CD1D (CD1D antigen, d polypeptide)
- CD1E (CD1e molecule)
- CD226 (CD226 molecule)
- CD274 (CD274 molecule)
- CD46 (CD46 molecule)
- CD69 (CD69 molecule)
- CD80 (CD80 molecule)
- CD81 (CD81 molecule)
- CLEC6A (C-type lectin domain containing 6A)
- CLEC7A (C-type lectin domain containing 7A)
- CYRIB (CYFIP related Rac1 interactor B)
- DENND1B (DENN domain containing 1B)
- E1BI37
- EP300 (E1A binding protein p300)
- FADD (Fas associated via death domain)
- FBXO38 (F-box protein 38)
- FOXJ1 (forkhead box J1)
- FOXP3 (forkhead box P3)
- FUT7 (fucosyltransferase 7)
- FZD5 (frizzled class receptor 5)
- G3N2K2
- G3X693
- G3X7K3
- G3X886
- HMCES (5-hydroxymethylcytosine binding, ES cell specific)
- HMGB1 (high mobility group box 1)
- IL12B (interleukin 12B)
- IL12RB1 (interleukin 12 receptor subunit beta 1)
- IL18 (interleukin 18)
- IL18R1 (interleukin 18 receptor 1)
- IL1B (interleukin 1 beta)
- IL23A (interleukin 23 subunit alpha)
- IL23R (interleukin 23 receptor)
- IL27 (interleukin 27)
- IL27RA (interleukin 27 receptor subunit alpha)
- IL33R (interleukin 33 receptor)
- IL4 (interleukin 4)
- IL6ST (interleukin 6 cytokine family signal transducer)
- JAK3 (Janus kinase 3)
- KLRD1 (killer cell lectin-like receptor subfamily D, member 1)
- KMT5B (lysine methyltransferase 5B)
- KMT5C (lysine methyltransferase 5C)
- LAG3 (lymphocyte activating 3)
- LOC100336795 (UL16-binding protein 3)
- LOC512672 (major histocompatibility complex, class I)
- LOC616002 (membrane cofactor protein)
- LOC783508 (UL16-binding protein 27-like)
- LOXL3 (lysyl oxidase like 3)
- MAD2L2 (mitotic arrest deficient 2 like 2)
- MALT1 (MALT1 paracaspase)
- MAPK3 (mitogen-activated protein kinase 3)
- MEF2C (myocyte enhancer factor 2C)
- MR1 (major histocompatibility complex, class I-related)
- MSH2 (mutS homolog 2)
- NCKAP1L (NCK associated protein 1 like)
- NECTIN2 (nectin cell adhesion molecule 2)
- NFKBIZ (NFKB inhibitor zeta)
- NLRP3 (NLR family pyrin domain containing 3)
- P13752
- P13753
- PDCD1 (programmed cell death 1)
- PMS2 (PMS1 homolog 2, mismatch repair system component)
- PTPRC (protein tyrosine phosphatase receptor type C)
- PYCARD (PYD and CARD domain containing)
- RC3H1 (ring finger and CCCH-type domains 1)
- RC3H2 (ring finger and CCCH-type domains 2)
- RIF1 (replication timing regulatory factor 1)
- RSAD2 (radical S-adenosyl methionine domain containing 2)
- SASH3 (SAM and SH3 domain containing 3)
- SHLD1 (shieldin complex subunit 1)
- SIRT1 (sirtuin 1)
- SKAP1 (src kinase associated phosphoprotein 1)
- SLC15A4 (solute carrier family 15 member 4)
- SMAD7 (SMAD family member 7)
- SOCS5 (suppressor of cytokine signaling 5)
- STX7 (syntaxin 7)
- SUPT6H (SPT6 homolog, histone chaperone and transcription elongation factor)
- TBX21 (T-box transcription factor 21)
- TFRC (transferrin receptor)
- TGFB1 (transforming growth factor beta 1)
- TNFAIP3 (TNF alpha induced protein 3)
- TNFSF13 (TNF superfamily member 13)
- TP53BP1 (tumor protein p53 binding protein 1)
- TRAF2 (TNF receptor associated factor 2)
- TRAF6 (TNF receptor associated factor 6)
- TRPM4 (transient receptor potential cation channel subfamily M member 4)
- UFL1 (UFM1 specific ligase 1)
- ULBP13 (UL16 binding protein 13)
- ULBP17 (UL16-binding protein 17)
- ULBP21 (UL16 binding protein 21)
- USP5 (ubiquitin specific peptidase 5)
- WAS (WASP actin nucleation promoting factor)
- ZBTB1 (zinc finger and BTB domain containing 1)
- ZC3H12A (zinc finger CCCH-type containing 12A)
- ZP3 (zona pellucida glycoprotein 3)

Identifier: GO:0002819
Parent terms: is a regulation of immune response
Regulates: regulates adaptive immune response
Child terms with annotated genes: negative regulation of adaptive immune response (29); positive regulation of adaptive immune response (71); regulation of adaptive immune response based on somatic recombination of immune receptors built from immunoglobulin superfamily domains (105)
